GO term: 2',3'-cyclic-nucleotide 2'-phosphodiesterase activity
Species: Canis lupus familiaris
Database: Gene Ontology annotations
Description: Catalysis of the reaction: nucleoside 2',3'-cyclic phosphate + H2O = nucleoside 3'-phosphate.
Identifier: GO:0008663
Parent terms: is a cyclic-nucleotide phosphodiesterase activity
Aspect: molecular function
Evidence codes: IBA biological aspect of ancestor; IEA electronic annotation

Genes annotated directly (1):
- ADPRM (ADP-ribose/CDP-alcohol diphosphatase, manganese dependent): enables, IBA; IEA
